Organism: Homo sapiens
Source: miEAA, miRPathDB GO Biological process mature

microRNAs (2):
hsa-miR-21-5p, hsa-miR-22-3p

microRNA set: positive regulation of toll-like receptor signaling pathway
